Organism: Homo sapiens
Source: Harmonizome dataset Pathway Commons Protein-Protein Interactions
Set type: interacting protein
Association: protein-protein associations from low-throughput or high-throughput protein-protein interaction data
Measurement: association by data aggregation

Genes (11):
GNA14 GPRASP1 GRK1 GRK2 GRK3 GRK4 GRK5 GRK6 GRK7 PNOC RGS19

Set: OPRL1
opiate receptor-like 1. The protein encoded by this gene is a G protein-coupled receptor whose expression can be induced by phytohemagglutinin. The encoded integral membrane protein is a receptor for the 17 aa neuropeptide nociceptin/orphanin FQ. This gene may be involved in the regulation of numerous brain activities, particularly instinctive and emotional behaviors. A promoter for this gene also functions as a promoter for another gene, regulator of G-protein signalling 19 (RGS19), located on the opposite strand. Three transcript variants encoding the same protein have been found for this gene. [provided by RefSeq, Jan 2011] (NCBI Entrez Gene Database, 4987)
Link: http://www.ncbi.nlm.nih.gov/gene/4987
